Organism: Homo sapiens
Source: Harmonizome
Gene-disease associations sourced from curated repositories, GWAS catalogues, animal models and the scientific literature

## Congenital Duplication Of Intestine
Genes: ERBB2, PIK3CA

## Tennis Elbow
Genes: COL1A1, COL5A1, PRG4, TNF

## Conventional Lipoma
Genes: CDKN2A, HMGA2

## Hemoglobin Bart'S Hydrops Syndrome
Genes: ATRX, HBA1, HBA2

## Hypopnea Syndrome
Genes: CAPN10, HTR2A

## Sarcoma, Metastatic
Genes: ABCB1, KDR, LMNA, NTRK1, TBC1D9, TP53

## Fastkd2-Related Infantile Mitochondrial Encephalomyopathy
Genes: FASTKD2

## 5-Oxoprolinase Deficiency
Genes: GSS, OPLAH

## Glutamate Formiminotransferase Deficiency
Genes: FTCD, SLC46A1

## Marshall/Stickler Syndrome
Genes: COL11A1

## Prognostic Breast Cancer Ajcc V9
Genes: ERBB2, PALB2

## Rheumatic Joint Disease
Genes: SOST

## Static Encephalopathy
Genes: COX20, LIAS, WDR45

## Hemangiomatosis
Genes: IDH1, IDH2, TEK

## Renal Artery Obstruction
Genes: SERPINC1, SOD1

## Congenital Atresia Of Vas Deferens
Genes: HNF1B

## Fcd Iia
Genes: BDNF, FOXP1, NGF, NTF3, TBR1

## Childhood Pleomorphic Rhabdomyosarcoma
Genes: CD274, MYOD1, MYOG

## Benign Neoplasm Of Testis
Genes: STK11

## Straight Clavicles
An abnormally straight configuration of the clavicle, a tubular bone which normally is doubly curved . (Human Phenotype Ontology, HP_0006587)
Genes: AMER1, HOXD13

## Internal Hydrocephalus
Genes: GATA4

## Colonic Diverticulitis
Genes: CRP, HTRA1, SDC1

## Neuropsychiatric Syndrome
Genes: ACR, ALAS1, APOE, DMD, GRM5

## 2P21 Microdeletion Syndrome
Genes: CAMKMT, PPM1B, PREPL, SLC3A1

## Abnormality Of Neurogenesis
Genes: GSK3B

## Rheumatic Chorea
Genes: CACNA2D2, CD14, CD80, CD86, NKX2-1

## Obstructive Ventilatory Defect
Genes: COL4A5, SLC2A10

## Central Retinal Artery Occlusion
A retinal artery occlusion characterized by blockage of blood flow through the central retinal artery. (Human Disease Ontology, DOID_13098)
Genes: COX8A, F5, LPA, MTHFR, PLAT, SERPINC1

## Diffuse Nuclear Cataract
Opacity of the entire lens nucleus. (Human Phenotype Ontology, HP_0007657)
Genes: VIM

## Hypoprebetalipoproteinemia
Genes: LPA


Collection: DisGeNET Gene-Disease Associations
